inositol hexakisphosphate kinase activity
Schizosaccharomyces pombe, Gene Ontology annotations

Catalysis of the reaction: ATP + 1D-myo-inositol hexakisphosphate = ADP + diphospho-1D-myo-inositol-pentakisphosphate. The isomeric configuration of diphospho-1D-myo-inositol-pentakisphosphate (PP-IP5) is unknown.

Identifier: GO:0000828
Synonyms: IP6 kinase
Parent terms: is a phosphotransferase activity, phosphate group as acceptor; is a inositol phosphate kinase activity
Child terms with annotated genes: inositol hexakisphosphate 1-kinase activity (1)
Aspect: molecular function
Evidence codes: IBA biological aspect of ancestor; IDA direct assay

Genes annotated directly (1):
- asp1 (inositol hexakisphosphate kinase/inositol pyrophosphate synthase): enables, IDA PMID:25254656; IDA PMID:36468882; IBA
